GO term: positive regulation of immune response
Species: Xenopus tropicalis
Database: Gene Ontology annotations
Description: Any process that activates or increases the frequency, rate or extent of the immune response, the immunological reaction of an organism to an immunogenic stimulus.
Identifier: GO:0050778
Synonyms: up regulation of immune response; up-regulation of immune response; upregulation of immune response
Parent terms: is a positive regulation of immune system process; is a positive regulation of response to stimulus; is a regulation of immune response
Regulates: positively regulates immune response
Child terms with annotated genes: activation of immune response (232); positive regulation of adaptive immune response (7); positive regulation of immune response to tumor cell (2); positive regulation of humoral immune response (3); positive regulation of innate immune response (112); positive regulation of antigen receptor-mediated signaling pathway (5); positive regulation of Fc receptor mediated stimulatory signaling pathway (1)
Aspect: biological process
Evidence codes: IBA biological aspect of ancestor; IEA electronic annotation

Genes annotated directly: acts upstream of or within, IEA (5):
ifnl3, LOC100329164, ifnl3.4, LOC101734074, LOC101734966

Genes annotated directly: involved in, IBA (7):
- LOC105948244
- LOC108645255 (tyrosine-protein phosphatase non-receptor type substrate 1)
- mhc2-daa (major histocompatibility complex, class II, DA alpha)
- mhc2-dab (major histocompatibility complex, class II, DA beta)
- mhc2-dcb (major histocompatibility complex, class II, DC beta)
- mhc2-dma (major histocompatibility complex, class II, DM alpha)
- rsad2 (radical S-adenosyl methionine domain containing 2)

Further genes annotated to more specific terms (260):
LOC100492877, LOC101730707, cd4, LOC100487921, rasgrp1, LOC116412382, LOC100485233, LOC116406665, masp1, LOC116407926, fcn1, LOC116406427, nod1, tbk1, stap1, c6, icoslg, cadm1, tifa, ripk2, acod1lb, LOC101731906, LOC100498493, LOC101733070, LOC116407632,
lime1, LOC108647843, c3ar1, LOC116410520, c4a, LOC101732960, XB5949738, LOC101732841, fyb1, LOC108645586, LOC116410477, LOC100496798, LOC108648117, LOC101734126, c3, LOC101733573, LOC100496379, hmces, abl1, XB5734592, LOC108644855, tlr6, zdhhc5, LOC116406856, LOC100135349,
LOC116410505, lats2, fcn2, btnl2, LOC116411521, xiap, LOC108648060, LOC116406861, XB5889249, dhx58, tlr14.3, LOC116406494, LOC116410870, acod1la, LOC100485381, LOC100497039, LOC101732196, klhl6, LOC116408366, btk, LOC116411489, LOC116410508, parp9, LOC100487973, LOC101732679,
LOC100498266, alpk1, traf3ip3, LOC100485478, LOC116412387, LOC116408072, LOC100495637, MGC107780, MGC107908, LOC116409444, LOC100485074, ctla4, LOC100494525, tlr1, LOC105945166, fcn3.2, LOC100488231, c8g, ncr3, cfb, LOC101731430, sh2b2, LOC116407615, masp2, tlr13,
LOC116411112, traf3, itk, LOC116410507, fcn2l, cd226, c7, btn1a1l, LOC101733516, LOC116407993, myd88, LOC100490602, LOC116408205, nlrp1, LOC116407934, LOC100144947, cd28, cmklr1, c2, mog, LOC105945805, LOC100491693, MGC108470, LOC116407978, LOC100489117,
LOC116409443, LOC101731445, tlr8, nectin2, LOC101733339, lck, LOC100488592, btnl10.2 (prov), mavs, cd79a, rasgrp4, wdfy1, themis2, ccdc134, LOC116406488, lrrc19, LOC101730673, armh1, LOC116406577, LOC116406483, LOC100497570, malt1, LOC116410504, tlr21, rigi,
pram1, LOC100493748, tlr14.2, akirin2, LOC116412386, fbxo38, acod1, LOC116410896, ptpn22, LOC100491504, fyn, nek7, LOC108648783, LOC116406954, c6.2, ecsit, tnip2, LOC100496532, LOC116407925, cmklr2, LOC116411056, LOC105945919, lyn, LOC101731636, LOC116407562,
LOC100491339, LOC116410487, LOC105947509, LOC116407075, LOC100496876, LOC100491170, LOC116411055, unc93b1, LOC100495962, LOC116408860, tlr7, fyb2, LOC116412269, MGC147231, LOC100124781, LOC100495147, c8a, LOC100497727, LOC101733659, LOC116410509, LOC100497914, LOC101733514, LOC100485927, LOC100495695, LOC116412268,
tlr22, tirap, LOC116409470, brcc3, c1r, prkcb, cd79b, cd276, LOC100495326, ticam1, cgas, LOC116412385, LOC100490494, LOC108645259, tec, ikbke, LOC116408363, LOC101733331, themis, syk, crtam, LOC448367, LOC100489149, c1s, ifih1,
fpr3, LOC100495215, cd247, LOC100490809, LOC100487218, XB5720005, zbp1, XB5957862, LOC100486763, LOC100497195, LOC116412271, c5ar1, LOC101733623, LOC101732071, btn2a2, LOC100485312, LOC100496169, tlr9, tlr5, tp53bp1, tlr2, LOC594984, sting1, LOC108645355, LOC116407952,
LOC116409445, LOC108644487, sash3, vtcn1, c8b, btnl8, c9, ltb4r, LOC100485358, nlrc5
